# synapse assembly

Organism: Danio rerio
Source: FishEnrichr library Phenotype GeneRIF Predicted zscore
Set type: genes predicted for the term from their co-expression with genes already linked to it

Genes (73):
arxa ascl1b bhlhe22 cdh2 chrnd col18a1a col4a6 cyp2aa9 dag1 dbx1b dld en2a epha4a evx2 ewsr1a fbn3 fgfr2 fras1 frem1b frem2a frem3 fus gap43 gatm gbx2
gja2 gli1 gli2b greb1 hoxb1a hoxb4a hoxd4a igf2bp1 isl2a kdm1a lama1 lamb1a lfng mdka meis1b meis3 neurog1 ngs nkx6-1 nkx6-2 notch3 nr2e1 nr2f1a nr2f2 paics
pou3f2b prdm12b prtgb ptch2 sae1 scrib shox six3b slc6a5 smarca4a smarcc1a smo smyhc1 sp9 sptan1 tfap2a tnnt2c tnnt3a top2b vangl2 vsx2 zbtb16a znf503
